Phenotype: increased number of Rad52 foci during vegetative growth
Species: Schizosaccharomyces pombe
Database: PomBase single-locus phenotype annotations
Description: A cell phenotype observed in the vegetative growth phase of the life cycle in which the number of sites at which the protein Rad52 (also called Rad22) accumulates is greater than normal.
Identifier: FYPO:0000972
Synonyms: increased number of Rad22 foci during vegetative growth
Parent terms: is a abnormal cellular physical quality phenotype during vegetative growth; is a increased number of Rad52 foci
Child terms with annotated genes: increased number of Rad52 foci during cellular response to camptothecin (5); increased number of Rad52 foci at rDNA replication origins (1); increased number of Rad52 foci at rDNA replication pause sites (1); increased number of Rad52 foci at telomeres (1); increased number of Rad52 foci during mitotic S phase (8); increased number of Rad52 foci during cellular response to acetaldehyde (6); increased number of Rad52 foci during cellular response to bleomycin (1); increased number of Rad52 foci during cellular response to chromium (2); increased number of Rad52 foci during cellular response to hydroxyurea (2)

Genes whose perturbation gives this phenotype (72):
- asf1 (histone H3-H4 chaperone Asf1): asf1-33 (amino_acid_mutation, Not assayed or wild type, microscopy) PMID:22291963
- mrc1 (claspin): mrc1delta (deletion, microscopy) PMID:22095079
- swi1 (replication fork protection complex subunit Swi1): swi1-DDT-h1 (amino_acid_mutation, Not assayed or wild type, microscopy) PMID:22952839; swi1-delta-DDT (partial_amino_acid_deletion, Not assayed or wild type, microscopy) PMID:22952839; swi1delta (deletion, microscopy) PMID:18045993; 2 more
- cdc27 (DNA polymerase delta subunit Cdc27): cdc27-K3 (amino_acid_mutation, Not assayed or wild type, microscopy) PMID:18180284
- nrm1 (protein nrm1): nrm1delta (deletion, microscopy) PMID:25533348
- maf1 (RNA polymerase III-inhibiting protein Maf1): maf1delta (deletion, microscopy) PMID:31833215
- rad26 (ATR checkpoint kinase regulatory subunit Rad26): rad26delta (deletion, microscopy) PMID:12930957
- cbf11 (DNA-binding transcription factor, CBF1/Su(H)/LAG-1 family Cbf11): cbf11delta (deletion, microscopy) PMID:38482739
- mcb1 (mini-chromosome maintenance complex-binding protein mcb1): mcb1-S452P,S484P (amino_acid_mutation, Not assayed or wild type, microscopy) PMID:22036784; mcb1-S465P (amino_acid_mutation, Not assayed or wild type, microscopy) PMID:22036784
- mus7 (DNA repair protein Mus7/Mms22): mus7delta (deletion, microscopy) PMID:19819763; mus7delta (deletion, microscopy) PMID:17307401
- srr1 (SRR1 family protein, DNA-repair associated protein, Srr1, conflicting annotations across species): srr1delta (deletion, microscopy) PMID:37237082
- rgf1 (RhoGEF family guanine nucleotide exchange factor Rgf1): rgf1delta (deletion, microscopy) PMID:24478458
- rad16 (DNA repair endonuclease XPF): rad16delta (deletion, microscopy) PMID:27687866
- wss1 (DNA repair WLM domain metallopeptidase Wss1): wss1delta (deletion, microscopy) PMID:32034465
- gad8 (serine/threonine protein kinase (AGC family) Gad8): gad8delta (deletion, microscopy) PMID:23703609
- bdf1 (Swr1 complex bromodomain subunit Bdf1): bdf1delta (deletion, microscopy) PMID:22095079
- rad51 (RecA family recombinase RAD51): rad51delta (deletion, microscopy) PMID:12930957
- res2 (MBF transcription factor complex subunit Res2): res2delta (deletion, microscopy) PMID:25533348
- ste20 (target of rapamycin complex 2 subunit ste20): ste20delta (deletion, microscopy) PMID:23703609
- edc1 (protein Edc1): edc1delta (deletion, microscopy) PMID:27168121
- pnk1 (DNA kinase/phosphatase Pnk1): pnk1delta (deletion, microscopy) PMID:28922417
- swi3 (replication fork protection complex subunit Swi3): swi3-W95R (amino_acid_mutation, Not assayed or wild type, microscopy) PMID:20967229; swi3-Y111C (amino_acid_mutation, Not assayed or wild type, microscopy) PMID:20967229; swi3-E40 (amino_acid_mutation, Not assayed or wild type, microscopy) PMID:20967229; 5 more
- mcm6 (MCM DNA helicase complex subunit Mcm6): mis5-268 (unknown, Not assayed or wild type, microscopy) PMID:18180284
- ssb3 (DNA replication factor A subunit Ssb3): ssb3delta (deletion, Epitope-tagged protein immunolocalization experiment data) PMID:20885790
- rad1 (checkpoint clamp complex protein Rad1): rad1delta (deletion, Epitope-tagged protein immunolocalization experiment data) PMID:30148840; rad1delta (deletion, microscopy) PMID:12930957
- cdc17 (ATP-dependent DNA replication ligase Cdc17): cdc17-K42 (amino_acid_mutation, Not assayed or wild type, microscopy) PMID:18180284
- drp1 (RINT1 family protein): drp1-654 (amino_acid_mutation, Not assayed or wild type, microscopy) PMID:25269894
- tel2 (TTT co-chaperone complex LRR repeat subunit Tel2): tel2+ (wild_type, Knockdown, microscopy) PMID:17189249
- mcm7 (DNA replication licensing factor Mcm7): mcm7-98 (nucleotide_mutation, Not assayed or wild type, microscopy) PMID:18180284
- new13 (protein new13): new13delta (deletion, microscopy) PMID:25552606
- cds1 (replication checkpoint kinase cds1): cds1delta (deletion, Epitope-tagged protein immunolocalization experiment data) PMID:30148840; cds1delta (deletion, microscopy) PMID:12930957
- tor1 (TORC2 serine/threonine protein kinase Tor1): tor1delta (deletion, microscopy) PMID:23703609
- cdc22 (ribonucleoside reductase large subunit Cdc22): cdc22-M45 (unknown, Not assayed or wild type, microscopy) PMID:18180284
- pmt3 (small ubiquitin-like modifier pmt3): pmt3-KallR (amino_acid_mutation, Not assayed or wild type, microscopy) PMID:41330900; pmt3delta (deletion, microscopy) PMID:41330900
- pol1 (DNA-directed DNA polymerase alpha catalytic subunit POL1): swi7-1 (amino_acid_mutation, Not assayed or wild type, microscopy) PMID:23071723
- mre11 (Mre11 nuclease): mre11delta (deletion, microscopy) PMID:12930957; mre11delta (deletion, microscopy) PMID:23080121; mre11-W248R (amino_acid_mutation, Not assayed or wild type, microscopy) PMID:23080121; 1 more
- ppa2 (serine/threonine protein phosphatase PP2A catalytic subunit Ppa2): ppa2delta (deletion, microscopy) PMID:31833215
- swi10 (DNA repair endonuclease non-catalytic (ERCC1) subunit Swi10): swi10delta (deletion, microscopy) PMID:27687866
- rfc3 (DNA replication factor C complex subunit Rfc3): rfc3-1 (amino_acid_mutation, Not assayed or wild type, microscopy) PMID:26368543
- csn1 (COP9/signalosome complex subunit Csn1): csn1delta (deletion, microscopy) PMID:25795664
- atd2 (aldehyde dehydrogenase): atd2delta (deletion, microscopy) PMID:32034465
- hus1 (checkpoint clamp complex protein Hus1): hus1delta (deletion, microscopy) PMID:12930957
- wdr70 (WD repeat-containing protein): wdr70delta (deletion, microscopy) PMID:27098497
- mcm2 (MCM DNA helicase complex subunit Mcm2): cdc19-P1 (amino_acid_mutation, Not assayed or wild type, microscopy) PMID:18180284
- cut14 (condensin complex SMC subunit Smc2): cut14+ (wild_type, Knockdown, microscopy) PMID:33153481
- bdf2 (bromodomain-containing protein): bdf2delta (deletion, microscopy) PMID:22095079
- srs2 (UvrD subfamily ATP-dependent DNA helicase): srs2delta (deletion, microscopy) PMID:19205745
- mus81 (Holliday junction resolvase subunit Mus81): mus81delta (deletion, microscopy) PMID:17307401
- fml1 (ATP-dependent 3' to 5' DNA helicase): fml1delta (deletion, microscopy) PMID:27687866
- mcm4 (MCM DNA helicase complex subunit Mcm4): cdc21-M68 (unknown, Not assayed or wild type, microscopy) PMID:18180284
- rad9 (checkpoint clamp complex protein Rad9): rad9delta (deletion, microscopy) PMID:12930957
- rad54 (DNA repair protein): rad54-KR (amino_acid_mutation, Not assayed or wild type, microscopy) PMID:27697832; rad54delta (deletion, microscopy) PMID:27697832; rad54-KA (amino_acid_mutation, Not assayed or wild type, microscopy) PMID:27697832
- htb1 (histone H2B Htb1): htb1-G52D (amino_acid_mutation, Not assayed or wild type, microscopy) PMID:38718864; htb1-P102L (amino_acid_mutation, Not assayed or wild type, microscopy) PMID:38718864
- rad3 (ATR checkpoint kinase Rad3): rad3delta (deletion, microscopy) PMID:12930957
- yox1 (MBF complex corepressor Yox1): yox1delta (deletion, microscopy) PMID:25533348
- cdc6 (DNA-directed DNA polymerase delta Cdc6): cdc6-23 (amino_acid_mutation, Not assayed or wild type, microscopy) PMID:18180284
- nbs1 (Mre11 complex BRCT domain subunit Nbs1): nbs1-delta-FHA (partial_amino_acid_deletion, Knockdown, microscopy) PMID:19804755; nbs1-delta-FHA-BRCT1-2 (partial_amino_acid_deletion, Not assayed or wild type, microscopy) PMID:19804755; nbs1-delta-FHA-BRCT1 (partial_amino_acid_deletion, Not assayed or wild type, microscopy) PMID:19804755
- atd1 (aldehyde dehydrogenase): atd1delta (deletion, microscopy) PMID:32034465
- wss2 (ubiquitin/metalloprotease fusion protein): wss2delta (deletion, microscopy) PMID:32034465
- brc1 (BRCT domain protein Brc1): brc1delta (deletion, microscopy) PMID:20094029; brc1delta (deletion, microscopy) PMID:28922417
- mst1 (histone acetyltransferase, KAT5 family Mst1): mst1-L344S (amino_acid_mutation, Not assayed or wild type, microscopy) PMID:33723569
- ppa1 (serine/threonine protein phosphatase PP2A catalytic subunit Ppa1): ppa1delta (deletion, microscopy) PMID:31833215
- dcd1 (deoxycytidylate deaminase): dcd1delta (deletion, microscopy) PMID:22927644
- ctp1 (CtIP family endonuclease): ctp1-R273A (amino_acid_mutation, Not assayed or wild type, microscopy) PMID:25580577; ctp1-deltaN60 (partial_amino_acid_deletion, Not assayed or wild type, microscopy) PMID:25580577; ctp1delta (deletion, microscopy) PMID:25580577; 2 more
- mms1 (E3 ubiquitin ligase complex subunit Mms1): mms1delta (deletion, microscopy) PMID:19819763
- rad17 (RFC-like checkpoint protein Rad17): rad17delta (deletion, microscopy) PMID:12930957
- mto1 (gamma tubulin complex linker Mto1): mto1delta (deletion, microscopy) PMID:31483748
- clr4 (histone lysine H3-K9 methyltransferase (Suv39) Clr4): clr4delta (deletion, microscopy) PMID:41525994
- rad50 (DNA repair protein Rad50): rad50delta (deletion, microscopy) PMID:12930957
- hrq1 (RecQ type DNA helicase Hrq1): hrq1-HD (amino_acid_mutation, Overexpression, microscopy) PMID:22064477
- fmd1 (glutathione-dependent formaldehyde dehydrogenase): fmd1delta (deletion, microscopy) PMID:32034465
- sfh1 (RSC complex subunit Sfh1): sfh1-13 (amino_acid_mutation, Not assayed or wild type, Immunolocalization experiment data) PMID:30155942

Further genes annotated to more specific terms (10):
vid21 dsk1 hhf2 cdc45 dcr1 slx4 ssb1 ctf18 elf1 ubp2
